Organism: Homo sapiens
Source: Harmonizome dataset Pathway Commons Protein-Protein Interactions
Set type: interacting protein
Association: protein-protein associations from low-throughput or high-throughput protein-protein interaction data
Measurement: association by data aggregation

Genes (9):
CNGA1, CNGB1, GNB5, PDE6A, PDE6D, PPAT, PPP1CC, RGS9, RGS9BP

Set: PDE6B
phosphodiesterase 6B, cGMP-specific, rod, beta. Photon absorption triggers a signaling cascade in rod photoreceptors that activates cGMP phosphodiesterase (PDE), resulting in the rapid hydrolysis of cGMP, closure of cGMP-gated cation channels, and hyperpolarization of the cell. PDE is a peripheral membrane heterotrimeric enzyme made up of alpha, beta, and gamma subunits. This gene encodes the beta subunit. Mutations in this gene result in retinitis pigmentosa and autosomal dominant congenital stationary night blindness. Multiple transcript variants encoding different isoforms have been found for this gene. [provided by RefSeq, Feb 2009] (NCBI Entrez Gene Database, 5158)
Link: http://www.ncbi.nlm.nih.gov/gene/5158
